neural plate pattern specification (GO:0060896)
Danio rerio, FishEnrichr library GO Biological Process GeneRIF Predicted zscore

Set type: genes predicted for the term from their co-expression with genes already linked to it

Genes (123):
actl6a acvr1l ajuba akap12b alcamb apela arf1 bmp2b cad carm1 ccnd1 cdc25b cdkn1ca cdt1 cdx4 cenpw cers2b chd7 chrd crabp2b ctcf ctnna1 ctnnb2 cyp26a1 ddx27
ddx39ab ddx46 dharma dhfr dld dpy30 dvl2 e2f7 efnb2b eftud2 elavl1a esco2 etv4 etv5b ewsr1a ezh2 fbl fgf3 fgf8a fgfr1a foxa3 foxd3 foxh1 foxi1 fzd7a
gar1 gata6 gpc4 gsc gspt1l hcfc1a hdac1 her1 her8a hes3 hspb1 id1 igf2bp1 irx7 lama1 lamb1a lft1 med24 metap2b mttp myf5 ncaph nog1 nolc1 nom1
nop10 nucleolin otx2a panx1a pard6gb pcna pes1 pip5k1aa pou5f3 prim1 prpf8 rac1a racgap1 rad21a rarab rax ror2 ruvbl2 ryk sae1 sall4 selenoh sfrp1a slc16a1b smad5
smarca4a smarcc1a smo snai1a snu13b sox11b sox19a sp5l ssrp1a stm tbx16 tbxta tdgf1 tnpo2a ttk uhrf1 utp25 vangl2 wee1 wnt5b wnt8a yap1 ybx1
